Organism: Homo sapiens
Source: Enrichr library Virus-Host PPI P-HIPSTer 2020
Set type: human proteins that interact, or are predicted to interact, with a virus or viral protein
Resource: http://phipster.org/

Genes (47):
ABCA1, ABCA10, ABCA12, ABCA2, ABCA3, ABCA6, ABCA7, ABCA8, ABCA9, ABCB1, ABCB11, ABCB4, ABCB5, ABCB8, ABCB9, ABCC12, ABCC5, ABCC6, ABCC8, ABCC9, ABCE1, ABCG2, ABCG4, ABCG5, ABCG8,
ATM, B2M, BRCA1, CFTR, CHTF18, CTNNB1, ESR1, EZR, GRB2, MSN, RAD23B, SRC, STAT1, STAT3, SUMO1, TAP1, TAP2, TERF2, TK1, UBC, UBD, VCP

Gene set: Human adenovirus 52 IVa2 (gene: IVa2)
